# GW-833972A

Organism: Homo sapiens
Source: Probes & Drugs

Targets (4):
- CYP2C19 (cytochrome P450 family 2 subfamily C member 19): biochemical pActivity 5.72
- CYP1A2 (cytochrome P450 family 1 subfamily A member 2): biochemical pActivity 6.4
- CNR2 (cannabinoid receptor 2): biochemical pActivity 7.3; cellular pActivity 7.22
- CYP2C9 (cytochrome P450 family 2 subfamily C member 9): biochemical pActivity 6.05
